GO term: urate catabolic process
Species: Arabidopsis thaliana
Database: Gene Ontology annotations
Description: The chemical reactions and pathways resulting in the breakdown of urate, the anion of uric acid, 2,6,8-trioxypurine.
Identifier: GO:0019628
Synonyms: urate breakdown; urate catabolism; urate degradation; uric acid catabolic process
Parent terms: is a small molecule catabolic process; is a urate metabolic process; is a purine-containing compound catabolic process
Aspect: biological process
Evidence codes: IBA biological aspect of ancestor; IEA electronic annotation

Genes annotated directly (2):
- TTL: involved in, IEA
- AT2G26230 (uricase / urate oxidase / nodulin 35): involved in, IBA; IEA
